GO term: positive regulation of fatty acid beta-oxidation
Species: Gallus gallus
Database: Gene Ontology annotations
Description: Any process that activates or increases the frequency, rate or extent of fatty acid beta-oxidation.
Identifier: GO:0032000
Synonyms: up regulation of fatty acid beta-oxidation; up-regulation of fatty acid beta-oxidation; upregulation of fatty acid beta-oxidation
Parent terms: is a regulation of fatty acid beta-oxidation; is a positive regulation of fatty acid oxidation; is a positive regulation of lipid catabolic process
Regulates: positively regulates fatty acid beta-oxidation
Aspect: biological process
Evidence codes: IEA electronic annotation

Genes annotated directly: involved in, IEA (5):
- A0A8V0YJ50
- ABCD2 (ATP binding cassette subfamily D member 2)
- LOC101750560 (uncharacterized LOC101750560)
- LOC107051846 (uncharacterized LOC107051846)
- TWIST1 (twist family bHLH transcription factor 1)
